Sfmbt2 (Scm-like with four mbt domains 2)
Mus musculus, TransmiR v3, ChIP-seq

Level 1: binding at a predicted promoter (1):
mmu-mir-101c
